Organism: Homo sapiens
Source: Human Phenotype Ontology gene annotations

Genes with this phenotype in their diseases (1):
- STK11 (serine/threonine kinase 11): Peutz-Jeghers syndrome (ORPHA:2869, occasional)

Further genes annotated to more specific terms (2):
PDE11A PRKAR1A

Phenotype: Neoplasm of the nose
Tumor (An abnormal mass of tissue resulting from abnormally dividing cells) of the nasal cavity.
Identifier: HP:0012720
Synonyms: Nasal neoplasm; Nasal tumor; Nasal tumour; Neoplasia of the nose; Nose cancer; Tumor of the nose
Parent terms: is a Facial neoplasm; is a Neoplasia of the nasopharynx
Child terms with annotated genes: Paranasal sinus neoplasm (2)
